ventral cord patterning variant WBPhenotype:0000976
Caenorhabditis elegans, WormEnrichr library RNAi Phenotypes WormBase 2018

Set type: genes associated with a phenotype

Genes (80):
acd-1, asd-2, B0041.5, B0041.8, C17F3.1, C48E7.7, capg-1, cdh-4, ced-1, ceh-13, ceh-99, ckr-1, cpn-1, cup-2, D2007.2, delm-2, dex-1, dhs-9, dsbn-1, eak-6, epg-8, F26B1.8, F26E4.5, F34H10.1, F47B3.1,
F47B3.6, F47G4.14, fbxb-93, grl-22, ham-3, hmg-3, hmg-4, K08C9.7, klu-2, lbp-5, lem-3, let-355, let-526, lin-59, lpd-3, mdt-18, mdt-21, nas-5, pde-6, pqn-20, pry-1, rnp-6, rpl-17, set-25, sftb-2,
slc-25A42, smd-1, strd-1, sur-2, syx-16, T04C9.2, T08B2.12, T15D6.9, T24D1.3, T28A8.3, trpp-8, unc-101, unc-13, unc-40, unc-71, unc-73, unc-95, W03A5.1, W03D8.8, wwp-1, Y105E8B.9, Y106G6A.4, Y106G6H.8, Y18D10A.21, Y34D9A.3,
Y37H9A.1, Y55D5A.1, Y56A3A.2, ZC581.9, zfr-1
